5S class rRNA transcription by RNA polymerase III
Canis lupus familiaris, Gene Ontology annotations

The synthesis of 5S ribosomal RNA (rRNA), or an equivalent rRNA, from a DNA template by RNA polymerase III (Pol III), originating at a type 1 RNA polymerase III promoter.

Identifier: GO:0042791
Synonyms: 5S rRNA transcription
Parent terms: is a transcription by RNA polymerase III; is a rRNA transcription
Aspect: biological process
Evidence codes: IBA biological aspect of ancestor; IEA electronic annotation

Genes annotated directly (3):
- GTF3C1 (general transcription factor IIIC subunit 1): involved in, IBA; IEA
- GTF3C2 (general transcription factor IIIC subunit 2): involved in, IBA
- GTF3C5 (general transcription factor IIIC subunit 5): involved in, IBA
